Set: regulation of cell division
Species: Homo sapiens
Database: Harmonizome dataset GO Biological Process Annotations 2015
Description: Any process that modulates the frequency, rate or extent of the physical partitioning and separation of a cell into daughter cells. (Gene Ontology, GO_0051302)
Link: http://amigo.geneontology.org/amigo/term/GO:0051302
Set type: biological process

Genes (247):
ANAPC1, ANAPC10, ANAPC11, ANAPC2, ANAPC4, ANAPC5, ANAPC7, ANLN, APC, ASPM, ATM, AURKA, AURKAIP1, AURKB, AURKC, BBS4, BECN1, BIRC6, BLM, BMP4, BMP7, BORA, BRCA2, BTC, BUB1,
BUB1B, BUB3, CALR, CAMK2B, CAT, CAV2, CCDC8, CCP110, CD28, CDC16, CDC20, CDC23, CDC25B, CDC25C, CDC26, CDC27, CDC42, CDC6, CDK13, CENPE, CENPF, CENPV, CETN2, CHEK1, CHMP1A,
CHMP1B, CHMP2A, CHMP2B, CHMP4B, CHMP4C, CHMP5, CIB1, CIT, CSNK2A1, CSNK2A2, CSPP1, CUL3, CUL7, CUL9, CXCR5, DAPK3, DAZL, DLGAP5, DMRT1, DRD2, DRD3, E2F7, E2F8, ECT2, EDN1,
EDN3, EGF, ENTR1, EPGN, EREG, ESPL1, FBXO43, FBXO5, FGF1, FGF2, FGF3, FGF4, FGF5, FGF6, FGF7, FGF8, FGF9, FGFR2, FGFR3, FLCN, FZR1, GAREM1, GIPC1, GIT1, GKN1,
GPR15LG, GPR3, HORMAD1, HOXA13, HTR2B, IGF1, IGF1R, IGF2, IL1A, IL1B, INS, INSR, INTU, ITGB1BP1, KDF1, KIF11, KIF14, KIF18B, KIF20B, KIF23, KIF3B, KLHL21, KLHL22, KNTC1, L3MBTL1,
LIF, LRP5, MACC1, MAD1L1, MAD2L1, MAD2L1BP, MAD2L2, MAP10, MAP9, MDK, MEN1, MOS, MRGPRX2, MSH2, MSX1, MSX2, MTBP, MYC, NANOS2, NAP1L2, NEK2, NEK6, NEUROG1, NKX3-1, NME6,
NPM2, NSMCE2, NUSAP1, OBSL1, OR1A2, OR2A4, OSM, PAX6, PDCD6IP, PDE3A, PDGFA, PDGFB, PDGFC, PDGFD, PDGFRB, PDXP, PGF, PHIP, PIN1, PIWIL2, PKMYT1, PKN2, PKP4, PLCB1, PLK1,
PLK3, POU5F1, PPBP, PPP1R9B, PRDM9, PRKAR1A, PRKCE, PRMT5, PROK1, PRPF40A, PSMG2, PTCH1, PTEN, PTN, RACGAP1, RACK1, RAD1, RB1, RCC1, RGCC, RHOA, RPS6KA2, RXFP3, SFN, SFRP2,
SH2B1, SHH, SIRT2, SMC5, SOX17, SPAST, SSTR5, STIL, SUSD2, SVIL, TAL1, TAS1R2, TAS2R13, TEX14, TGFA, TGFB1, TGFB2, TGFB3, THBS4, THOC5, TNF, TOM1L1, TOM1L2, TP63, TPR,
TTK, TXNIP, UBE2B, UBE2C, UBE2D1, UBE2E1, VEGFA, VEGFB, VEGFC, VEGFD, VPS4A, VPS4B, WEE2, WNT4, WNT5A, WNT9B, YBX1, ZBTB18, ZFYVE19, ZNF16, ZNF207, ZW10
